Fam228a
Mus musculus, miEAA, miRTarBase mature

microRNAs (2):
mmu-miR-362-5p, mmu-miR-590-3p
